# M77976

Organism: Homo sapiens
Source: Probes & Drugs

Targets (4):
- CCKA: biochemical pActivity 4.34
- HSC82: biochemical pActivity 4.43
- HSP90AA1 (heat shock protein 90 alpha family class A member 1): biochemical pActivity 5.7
- HSP90AB1 (heat shock protein 90 alpha family class B member 1): biochemical pActivity 5.36
